RHOXF1 (Homo sapiens): relations recorded in curated interaction databases

RHOXF1 interacts with MAP1LC3C (IntAct/BioGRID) [PMID 32296183]; NPAS2 (IntAct/BioGRID) [PMID 20211142]; VTN (IntAct/BioGRID) [PMID 21988832].